Organism: Homo sapiens
Source: Enrichr library Virus-Host PPI P-HIPSTer 2020
Set type: human proteins that interact, or are predicted to interact, with a virus or viral protein
Resource: http://phipster.org/

Genes (27):
- ATM (ATM serine/threonine kinase)
- BRCA1 (BRCA1 DNA repair associated)
- CDK2 (cyclin dependent kinase 2)
- CSNK2A1 (casein kinase 2 alpha 1)
- CTNNB1 (catenin beta 1)
- ELAVL1 (ELAV like RNA binding protein 1)
- GRB2 (growth factor receptor bound protein 2)
- MDM2 (MDM2 proto-oncogene)
- NPM1 (nucleophosmin 1)
- SFN (stratifin)
- SQSTM1 (sequestosome 1)
- SRC (SRC proto-oncogene, non-receptor tyrosine kinase)
- STAT1 (signal transducer and activator of transcription 1)
- STAT3 (signal transducer and activator of transcription 3)
- TAP2 (transporter 2, ATP binding cassette subfamily B member)
- TERF1 (telomeric repeat binding factor 1)
- TERF2 (telomeric repeat binding factor 2)
- TK1 (thymidine kinase 1)
- TRIM28 (tripartite motif containing 28)
- VCAM1 (vascular cell adhesion molecule 1)
- VCP (valosin containing protein)
- YWHAB (tyrosine 3-monooxygenase/tryptophan 5-monooxygenase activation protein beta)
- YWHAE (tyrosine 3-monooxygenase/tryptophan 5-monooxygenase activation protein epsilon)
- YWHAG (tyrosine 3-monooxygenase/tryptophan 5-monooxygenase activation protein gamma)
- YWHAH (tyrosine 3-monooxygenase/tryptophan 5-monooxygenase activation protein eta)
- YWHAQ (tyrosine 3-monooxygenase/tryptophan 5-monooxygenase activation protein theta)
- YWHAZ (tyrosine 3-monooxygenase/tryptophan 5-monooxygenase activation protein zeta)

Set: Human papillomavirus type 30 early protein (gene: E1)
